Compound: NIMODIPINE
Species: Homo sapiens
Database: Probes & Drugs

Targets (60):
- ADORA1 (adenosine A1 receptor): biochemical pActivity 4.7
- SLC29A1 (solute carrier family 29 member 1 (Augustine blood group)): biochemical pActivity 5.5
- CYP2D6 (cytochrome P450 family 2 subfamily D member 6 (gene/pseudogene)): biochemical pActivity 4.74
- CACNG7 (calcium voltage-gated channel auxiliary subunit gamma 7): cellular pActivity 4.85
- CACNA2D2 (calcium voltage-gated channel auxiliary subunit alpha2delta 2): cellular pActivity 4.85
- CACNA1E (calcium voltage-gated channel subunit alpha1 E): cellular pActivity 4.85
- MAPT (microtubule associated protein tau): biochemical pActivity 4.65
- CNR1 (cannabinoid receptor 1): biochemical pActivity 5.76
- PDE1A (phosphodiesterase 1A): biochemical pActivity 5.7
- CYP2C19 (cytochrome P450 family 2 subfamily C member 19): biochemical pActivity 5.66; cellular pActivity 5.4
- ABCB11 (ATP binding cassette subfamily B member 11): biochemical pActivity 5.18
- CACNG8 (calcium voltage-gated channel auxiliary subunit gamma 8): cellular pActivity 4.85
- CACNA1D (calcium voltage-gated channel subunit alpha1 D): inhibitor, antagonist; biochemical pActivity 6.15
- CACNB3 (calcium voltage-gated channel auxiliary subunit beta 3): cellular pActivity 4.85
- CACNA1S (calcium voltage-gated channel subunit alpha1 S): cellular pActivity 4.85
- CYP2J2 (cytochrome P450 family 2 subfamily J member 2): biochemical pActivity 5.47
- PDE4D (phosphodiesterase 4D): biochemical pActivity 5.24
- HTR2B (5-hydroxytryptamine receptor 2B): cellular pActivity 4.82
- ABCG2 (ATP binding cassette subfamily G member 2 (JR blood group)): cellular pActivity 4.86
- CACNA2D4 (calcium voltage-gated channel auxiliary subunit alpha2delta 4): cellular pActivity 4.85
- CACNB1 (calcium voltage-gated channel auxiliary subunit beta 1): cellular pActivity 4.85
- PMP22 (peripheral myelin protein 22): biochemical pActivity 4.12
- CACNG3 (calcium voltage-gated channel auxiliary subunit gamma 3): cellular pActivity 4.85
- BLM (BLM RecQ like helicase): biochemical pActivity 4.75
- NPSR1 (neuropeptide S receptor 1): biochemical pActivity 5.8
- CACNB2 (calcium voltage-gated channel auxiliary subunit beta 2): cellular pActivity 4.85
- PDE1C (phosphodiesterase 1C): biochemical pActivity 5.91
- CYP3A4 (cytochrome P450 family 3 subfamily A member 4): biochemical pActivity 5.75
- CFTR (CF transmembrane conductance regulator): potentiator
- CACNA1H (calcium voltage-gated channel subunit alpha1 H): cellular pActivity 4.85
- NFO: biochemical pActivity 4.95
- NR1H4 (nuclear receptor subfamily 1 group H member 4): biochemical pActivity 5.05
- NR3C1 (nuclear receptor subfamily 3 group C member 1): biochemical pActivity 5.07
- CACNA1G (calcium voltage-gated channel subunit alpha1 G): cellular pActivity 4.85
- CYP2C9 (cytochrome P450 family 2 subfamily C member 9): biochemical pActivity 5.77; cellular pActivity 6.0
- TRPA1 (transient receptor potential cation channel subfamily A member 1): cellular pActivity 6.1
- ADORA3 (adenosine A3 receptor): biochemical pActivity 4.64; cellular pActivity 5.07
- CACNA1I (calcium voltage-gated channel subunit alpha1 I): cellular pActivity 4.85
- CACNG5 (calcium voltage-gated channel auxiliary subunit gamma 5): cellular pActivity 4.85
- CACNA1F (calcium voltage-gated channel subunit alpha1 F): cellular pActivity 4.85
- CACNA1A (calcium voltage-gated channel subunit alpha1 A): cellular pActivity 4.85
- AHR (aryl hydrocarbon receptor): agonist
- ADORA2A (adenosine A2a receptor): biochemical pActivity 4.35
- NR3C2 (nuclear receptor subfamily 3 group C member 2): antagonist; biochemical pActivity 6.8; drug target
- CACNA2D1 (calcium voltage-gated channel auxiliary subunit alpha2delta 1): cellular pActivity 4.85
- CACNA1C (calcium voltage-gated channel subunit alpha1 C): inhibitor, antagonist; biochemical pActivity 7.74; cellular pActivity 6.67
- SCN5A (sodium voltage-gated channel alpha subunit 5): cellular pActivity 5.22
- CACNG6 (calcium voltage-gated channel auxiliary subunit gamma 6): cellular pActivity 4.85
- CACNA2D3 (calcium voltage-gated channel auxiliary subunit alpha2delta 3): cellular pActivity 4.85
- CACNG2 (calcium voltage-gated channel auxiliary subunit gamma 2): cellular pActivity 4.85
- CACNB4 (calcium voltage-gated channel auxiliary subunit beta 4): cellular pActivity 4.85
- SCN11A (sodium voltage-gated channel alpha subunit 11): biochemical pActivity 4.48
- P2RX4 (purinergic receptor P2X 4): allosteric modulator
- NR1I2 (nuclear receptor subfamily 1 group I member 2): biochemical pActivity 6.11; cellular pActivity 6.41
- CACNG4 (calcium voltage-gated channel auxiliary subunit gamma 4): cellular pActivity 4.85
- CACNA1B (calcium voltage-gated channel subunit alpha1 B): cellular pActivity 4.85
- CYP1A2 (cytochrome P450 family 1 subfamily A member 2): biochemical pActivity 5.14
- CACNG1 (calcium voltage-gated channel auxiliary subunit gamma 1): cellular pActivity 4.85
- FTL (ferritin light chain): biochemical pActivity 4.4
- LMNA (lamin A/C): biochemical pActivity 8.54
